Gene set: pyrilamine CTD 00006669
Species: Homo sapiens
Database: Enrichr library DSigDB
Set type: genes related to a drug: targets, kinase assay hits, perturbation signatures and literature links
Resource: http://tanlab.ucdenver.edu/DSigDB/DSigDBv1.0/

Genes (17):
AR, BCHE, CXCL8, CYP1A2, CYP2C19, CYP2C9, CYP2D6, CYP3A4, F3, HRH1, KCNH2, KNG1, MAPK1, MAPK3, SLC22A2, SLC6A3, SLC6A4
